NPAS1 (neuronal PAS domain protein 1)
Homo sapiens, ChEA3 tissue library, liver

Content: genes co-expressed with the factor in samples of this tissue

Co-expressed genes (300):
PSMB5, C14orf119, RPL23AP21, CLIC1, TUBB3, PHLDA2, KRT20, LRRC42, TLCD3A, ACTG1P20, EIF3I, ID1, RPL13AP20, SAE1, CDC42EP2, JPT1, TOMM34, ACTG1P9, GCNT3, LPCAT4, DUOXA2, NANS, RP11-345J4.5, FERMT1, TUBB8P5,
EEF1E1, SERPINB6, RP1-199J3.5, CIAPIN1, MMP10, PRMT1, KRT8P5, EMC8, PHGR1, LYZ, PSMA6, KRT19P1, ATIC, SEMA3B, ACTBP2, RP11-240B13.2, RP11-241F15.9, CTC-512J14.7, PLA2G2F, TUBB8P7, UTP18, PRXL2B, KRT8P9, GOLM2P1, FUCA2,
KRT3, VDAC2, PRSS3, MRPL52, NME1, TSPAN1, CHMP1A, ACTG1P1, CTD-2267D19.4, KRT37, POLR1C, NME1-NME2, MRTO4, TSPAN3, KRT18P66, ACTBP11, OTUB2, MANBAL, ACTG1P19, HS3ST5, TUBBP1, ANXA2P3, SPHK1, LCE2C, TRBV30,
OTOP3, PUSL1, GKN1, PRMT5, KRT8P1, VILL, AP1S3, KLK7, MRPL50, SLC16A5, ACTBP9, KRT18P40, HSPE1-MOB4, SLC75A1, DCTPP1, TMEM59L, ERLEC1, EIF4A1P2, RP11-241F15.7, POTEE, BAK1, SLC44A4, AC011513.3, KRT8P3, RARS1,
RP11-426L16.10, PNO1, RP11-12M9.4, GLRX3, AC018463.5, ACTA1, FARSB, EIF4A1P10, KRT18P65, BYSL, RPS27A, KRTAP3-1, ELOVL1, RP11-1281K21.1, NPM3, TUBB2BP1, TM4SF1, KLK11, MARCKSL1, STRAP, DCUN1D5, MRGPRX4, CLIC4P2, PSMD10P2, KRT8P38,
VGF, KRT8P23, TPI1, LA16C-3G11.7, ZNF581, RP11-146E13.5, KRT8P14, UBBP4, DDX27, SENP3-EIF4A1, MST1R, SLC16A3, ACTG1P12, RAE1, NEDD8, KRT8P13, CTD-2313D3.1, SNRPB, NALF2, RP11-490G8.1, EIF4A1P9, RABGGTA, PLEKHN1, CRLF1, RP11-486A14.1,
C13orf42, CDH3, TXNDC9, RP11-566K19.12, KRT8P15, MYL6B, KRT8P17, ABHD12, KRT19P2, TRAPPC4, TFF2, ARMC10P1, LGMNP1, EI24P3, ADPRS, CLTB, CYSTM1, MISP, UBE2D2, PPP1R14D, WDR46, KRT18P23, PLIN3, EIF4A1P4, REEP2,
PPP2R5D, RP11-288E14.2, SNRPB2, NUDC, SLC2A6, GPHA2, MTX2, RAB5IF, KRT8P37, COL9A3, KRT8P49, MBOAT7, CCT7, RP11-681N23.1, TUBA1C, ETV4, RHOC, TMEM54, CCT4, TNFRSF21, PTRH2, EPOP, KB-1125A3.14, SUMO2P7, GAPDHP1,
PPP4C, EPS8L3, DPM1, MED18, KRT18P13, KRT8P19, GMPR2, SHC1P2, SSB, TNFSF15, APRT, KRT8P31, BPIFB6, SMAGP, KLK8, TUBB4AP1, KPNA2, YWHAZP6, PFDN4, PYCR1, KRT8P35, CCDC137, INPP1, PDE4C, LDHAP3,
PGAM1, GEMIN7, DSTNP2, COX6B2, PGD, MGC2752, FA2H, SMYD5, ITPA, SDR16C5, AC004837.3, HM13, NGDN, MYL12AP1, NOC2LP1, P3H4, TUBB4B, CYB5B, DCAF13, ATP5MC1P5, KRT8P20, NOL7, MYL12B, CEACAM5, KRT8P6,
GAPDHP72, GAPDHP63, SDCBP2, SMIM22, SMARCB1, SLC35B2, TNFRSF11A, LYRM4, SNU13, CALB1, EIF4A2P3, KDF1, KRT18P58, NAA10, SCGB3A2, KRT17P3, KRT8P8, AP1M2, TIGAR, KRT8P7, WTAPP1, KRT18P36, NFXL1, TNFRSF12A, TSG101,
KRT8P47, C1QBP, LCMT1, PUDP, RP11-193H5.2, UBA52P6, KRT18P8, OLA1, SEC13, AC011933.2, BAX, SFT2D1, GRSF1, AC012454.4, ANXA2, ERGIC3, PHB1P4, TMED3, GAPDHP44, KRT18P38, LDHAP7, ENO1, VSIG1, NIPA2, NIP7
